Organism: Drosophila melanogaster
Source: Gene Ontology annotations
Aspect: biological process
Evidence codes: IMP mutant phenotype

Genes annotated directly (1):
- sisRNA:1 (stable intronic sequence RNA 1): involved in, IMP PMID:28970471

GO term: lncRNA-mediated post-transcriptional gene silencing
A post-transcriptional gene silencing pathway in which regulatory long noncoding RNAs (lncRNAs) elicit silencing of specific target genes, often miRNAs or mRNAs.
Identifier: GO:0000512
Parent terms: is a regulatory ncRNA-mediated post-transcriptional gene silencing
